AUTOSOMAL RECESSIVE CONGENITAL ICHTHYOSIS
Homo sapiens, Enrichr library ClinVar 2025

Set type: genes associated with a disease
Resource: https://www.ncbi.nlm.nih.gov/clinvar/

Genes (14):
ABCA12, ALOX12B, ALOXE3, BACH2, CERS3, CYP4F22, FLG, KCNQ2, LIPN, NIPAL4, PNPLA1, SLC27A4, ST14, TGM1
